Organism: Homo sapiens
Source: miEAA, GO Annotations indirect mature

microRNAs (87):
- hsa-miR-10a-5p
- hsa-miR-1229-3p
- hsa-miR-124-3p
- hsa-miR-1260b
- hsa-miR-1273h-5p
- hsa-miR-130a-3p
- hsa-miR-130b-3p
- hsa-miR-143-5p
- hsa-miR-149-3p
- hsa-miR-186-5p
- hsa-miR-192-3p
- hsa-miR-193b-3p
- hsa-miR-19a-3p
- hsa-miR-19b-3p
- hsa-miR-24-3p
- hsa-miR-26b-5p
- hsa-miR-301a-3p
- hsa-miR-301b-3p
- hsa-miR-302a-3p
- hsa-miR-302b-3p
- hsa-miR-302c-3p
- hsa-miR-302d-3p
- hsa-miR-302e
- hsa-miR-30a-3p
- hsa-miR-30b-3p
- hsa-miR-30c-1-3p
- hsa-miR-30c-2-3p
- hsa-miR-30d-3p
- hsa-miR-30e-3p
- hsa-miR-3122
- hsa-miR-3154
- hsa-miR-32-5p
- hsa-miR-33a-5p
- hsa-miR-3666
- hsa-miR-3689a-3p
- hsa-miR-3689b-3p
- hsa-miR-3689c
- hsa-miR-372-3p
- hsa-miR-373-3p
- hsa-miR-383-3p
- hsa-miR-3913-5p
- hsa-miR-4284
- hsa-miR-4295
- hsa-miR-4493
- hsa-miR-450a-1-3p
- hsa-miR-454-3p
- hsa-miR-4703-3p
- hsa-miR-4708-3p
- hsa-miR-4717-5p
- hsa-miR-4720-3p
- hsa-miR-4728-5p
- hsa-miR-4733-5p
- hsa-miR-4753-5p
- hsa-miR-4762-5p
- hsa-miR-4776-3p
- hsa-miR-511-3p
- hsa-miR-519a-3p
- hsa-miR-519b-3p
- hsa-miR-519c-3p
- hsa-miR-520a-3p
- hsa-miR-520b-3p
- hsa-miR-520c-3p
- hsa-miR-520d-3p
- hsa-miR-520e-3p
- hsa-miR-5693
- hsa-miR-622
- hsa-miR-633
- hsa-miR-6499-3p
- hsa-miR-6513-5p
- hsa-miR-662
- hsa-miR-6776-5p
- hsa-miR-6779-5p
- hsa-miR-6780a-5p
- hsa-miR-6785-5p
- hsa-miR-6788-5p
- hsa-miR-6799-5p
- hsa-miR-6844
- hsa-miR-6883-5p
- hsa-miR-7106-5p
- hsa-miR-769-5p
- hsa-miR-7977
- hsa-miR-877-3p
- hsa-miR-887-5p
- hsa-miR-9-5p
- hsa-miR-92a-3p
- hsa-miR-92b-3p
- hsa-miR-99a-5p

microRNA set: acetyl-CoA C-acyltransferase activity (GO:0003988)
